Organism: Candida dubliniensis CD36
Source: Gene Ontology annotations
Aspect: molecular function
Evidence codes: IEA electronic annotation

Genes annotated directly (1):
- FBA1 (fructose-bisphosphate aldolase): enables, IEA

Further genes annotated to more specific terms (1):
- TRP3 (bifunctional anthranilate synthase/indole-3-glycerol-phosphate synthase)

GO term: aldehyde-lyase activity
Catalysis of the cleavage of a C-C bond in a molecule containing a hydroxyl group and a carbonyl group to form two smaller molecules, each being an aldehyde or a ketone.
Identifier: GO:0016832
Parent terms: is a carbon-carbon lyase activity
Child terms with annotated genes: indole-3-glycerol-phosphate lyase activity (1)
